GO term: sister chromatid cohesion
Species: Saccharomyces cerevisiae S288C
Database: Gene Ontology annotations
Description: The cell cycle process in which the sister chromatids of a replicated chromosome become tethered to each other.
Identifier: GO:0007062
Synonyms: cohesion-mediated DNA tethering
Parent terms: is a cell cycle process; is a chromosome organization
Child terms with annotated genes: mitotic sister chromatid cohesion (44); establishment of sister chromatid cohesion (23); maintenance of sister chromatid cohesion (4); meiotic sister chromatid cohesion (16); centromeric sister chromatid cohesion (6)
Aspect: biological process
Evidence codes: IBA biological aspect of ancestor; IDA direct assay; IEA electronic annotation; IMP mutant phenotype; IPI physical interaction

Genes annotated directly (14):
- CHD1 (chromatin-remodeling ATPase CHD1): involved in, IMP PMID:31222142
- ESC8 (Esc8p): involved in, IMP PMID:27185881
- IOC3 (Ioc3p): involved in, IMP PMID:27185881
- IOC4 (Ioc4p): involved in, IMP PMID:27185881
- IRR1 (cohesin subunit IRR1): involved in, IBA; IEA
- ISW1 (chromatin-remodeling ATPase ISW1): involved in, IMP PMID:27185881
- MCD1 (kleisin alpha): involved in, IEA
- REC8 (Rec8p): involved in, IEA; IBA
- RFC2 (replication factor C subunit 2): involved in, IPI with ComplexPortal:CPX-1731 PMID:11389843
- RFC4 (replication factor C subunit 4): involved in, IDA PMID:11389843
- RFC5 (replication factor C subunit 5): involved in, IMP PMID:12665596
- RSC2 (Rsc2p): involved in, IMP PMID:14729968
- SIR2 (NAD-dependent histone deacetylase SIR2): involved in, IMP PMID:27185881
- SMC1 (cohesin subunit SMC1): involved in, IEA; IBA

Complexes and other annotated entities (1):
- BRE1 E3 ubiquitin-protein ligase complex: acts upstream of or within, IMP PMID:29058668

Further genes annotated to more specific terms (47):
- AFT1 (DNA-binding transcription factor AFT1)
- BIM1 (microtubule-binding protein BIM1)
- BUB1 (protein kinase BUB1)
- CHL1 (DNA helicase)
- CHL4 (Chl4p)
- CSM1 (Csm1p)
- CSM3 (Csm3p)
- CTF18 (Ctf18p)
- CTF19 (Ctf19p)
- CTF3 (Ctf3p)
- CTF4 (chromatin-binding protein CTF4)
- CTF8 (Ctf8p)
- DCC1 (Dcc1p)
- DSN1 (MIND complex subunit DSN1)
- ECO1 (Eco1p)
- ELG1 (Elg1p)
- ESC2 (Esc2p)
- GPN2 (GTPase GPN2)
- GPN3 (putative signal sequence-binding GTPase GPN3)
- IML3 (Iml3p)
- KAR3 (Kar3p)
- MAD3 (Mad3p)
- MAM1 (Mam1p)
- MCM16 (Mcm16p)
- MCM21 (Mcm21p)
- MCM22 (Mcm22p)
- MPS3 (Mps3p)
- MRC1 (chromatin-modulating protein MRC1)
- NAT5 (peptide alpha-N-acetyltransferase subunit NAT5)
- NPA3 (GTPase NPA3)
- PDS5 (sister chromatid cohesion factor PDS5)
- POL2 (DNA polymerase epsilon catalytic subunit)
- POL30 (proliferating cell nuclear antigen)
- RAD30 (DNA-directed DNA polymerase eta)
- RAD61 (Rad61p)
- RFC3 (replication factor C subunit 3)
- RTS1 (protein phosphatase 2A regulatory subunit RTS1)
- SCC2 (cohesin-loading factor complex subunit SCC2)
- SCC4 (cohesin-loading factor complex subunit SCC4)
- SGO1 (Sgo1p)
- SMC3 (cohesin subunit SMC3)
- SPO13 (Spo13p)
- SRC1 (Src1p)
- TOF1 (Tof1p)
- TOP3 (DNA topoisomerase 3)
- TPD3 (protein phosphatase 2A structural subunit TPD3)
- VIK1 (Vik1p)
